Organism: Saccharomyces cerevisiae S288C
Source: Alliance of Genome Resources disease annotations
Evidence codes: IEA electronic annotation

Associated genes (1):
- DRN1 (Drn1p): implicated via orthology, IEA based on CWF19L1 (Hsa)

Disease: autosomal recessive spinocerebellar ataxia 17
An autosomal recessive cerebellar ataxia that has material basis in homozygous mutation in the CWF19L1 gene on chromosome 10q24.
Identifier: DOID:0080064
Synonyms: CWF19L1-RELATED CONDITION; SCAR17
Parent terms: is a autosomal recessive cerebellar ataxia
